# MP_ABNORMAL_IMPULSIVE_BEHAVIOR_CONTROL

Organism: Mus musculus
Source: MSigDB 2026.2.Mm, Mammalian Phenotype Ontology

any anomaly in the ability of an individual to exert restraint over behavior

Members (15):
Disc1 Elfn1 Prkcg Comt Atp1a2 Kdm5c St3gal5 Jakmip1 Cry1 Snap25 Ptger1 Shank3 Zfp521 Cacng8 Per1

Exact source: MP:0010698
